Organism: Caenorhabditis elegans
Source: Gene Ontology annotations
Aspect: biological process
Evidence codes: IBA biological aspect of ancestor; IMP mutant phenotype

Genes annotated directly (5):
- atg-18 (Autophagy-related protein 18): acts upstream of or within positive effect, IMP (happens during cellular response to toxic substance) PMID:27875098
- fer-1 (C2 domain-containing protein;Sperm vesicle fusion protein fer-1): involved in, IBA
- lgg-1 (Protein lgg-1): involved in, IMP (happens during cellular response to toxic substance) PMID:27875098
- lgg-2 (Protein lgg;Protein lgg-2): acts upstream of or within positive effect, IMP (happens during cellular response to toxic substance) PMID:27875098
- lgg-3 (Ubiquitin-like protein atg-12): acts upstream of or within positive effect, IMP (happens during cellular response to toxic substance) PMID:27875098

GO term: plasma membrane repair
The resealing of a cell plasma membrane after cellular wounding due to, for instance, mechanical stress.
Identifier: GO:0001778
Parent terms: is a plasma membrane organization; part of wound healing
